# positive regulation of antigen receptor-mediated signaling pathway

Organism: Gallus gallus
Source: Gene Ontology annotations
Aspect: biological process
Evidence codes: IEA electronic annotation

Any process that activates or increases the frequency, rate or extent of signaling pathways initiated by the cross-linking of an antigen receptor on a B- or T cell.

Genes annotated directly (1):
- PTPRC (protein tyrosine phosphatase, receptor type C): involved in, IEA

Further genes annotated to more specific terms (11):
PRKCH, CD28, TESPA1, TRAT1, CARD11, A0A3Q3ASC7, FOXP1, STAP1, CD226, RAB7L1, CD81

Identifier: GO:0050857
Synonyms: positive regulation of antigen receptor mediated signalling pathway; up regulation of antigen receptor-mediated signaling pathway; up-regulation of antigen receptor-mediated signaling pathway; upregulation of antigen receptor-mediated signaling pathway
Parent terms: is a positive regulation of signal transduction; is a positive regulation of immune response; is a regulation of antigen receptor-mediated signaling pathway
Regulates: positively regulates antigen receptor-mediated signaling pathway
Child terms with annotated genes: positive regulation of B cell receptor signaling pathway (5); positive regulation of T cell receptor signaling pathway (7)
